Organism: Canis lupus familiaris
Source: Gene Ontology annotations
Aspect: molecular function
Evidence codes: IBA biological aspect of ancestor; IEA electronic annotation

Genes annotated directly (2):
- GOT1 (glutamic-oxaloacetic transaminase 1): enables, IEA
- PISD: enables, IEA; IBA

GO term: phosphatidylserine decarboxylase activity
Catalysis of the reaction: H+ + phosphatidyl-L-serine = CO2 + phosphatidylethanolamine.
Identifier: GO:0004609
Parent terms: is a carboxy-lyase activity
